Organism: Homo sapiens
Source: MSigDB 2026.2.Hs, Human Phenotype Ontology

Members (39):
ZMYND15 RNF212 SOHLH1 NANOS1 CLDN2 SYCP3 PNLDC1 MSH5 TERB1 GCNA CCDC34 MOV10L1 CFTR FANCM SPINK2 RPL10L SHOC1 ADGRG2 PDHA2 FBXO43 KLHL10 TAF4B TEX15 MEIOB STAG3
DNAH10 CT55 ZSWIM7 XRCC2 TERB2 RBBP7 SYCE1 TEX11 DNHD1 SPAG17 TEX14 TDRD9 NR5A1 CATIP

Gene list: HP_OBSTRUCTIVE_AZOOSPERMIA
Obstructive azoospermia. Absence of any measurable level of sperm in his semen, resulting from post-testicular obstruction or retrograde ejaculation. This can be differentiated from obstructive azoospermia on the basis of testicular biopsy. [https://orcid.org/0000-0002-0736-9199, PMID:20514278]
Exact source: HP:0011962
